Phospholipase a2 enzymes - secreted (SPLA2)
Drosophila melanogaster, FlyBase gene groups

Identifier: FBgg0000627
Parent terms: subgroup of Phospholipases a2 (PLA2)

Members (7):
- CG42237 (uncharacterized protein)
- GIIIspla2 (Phospholipase A2 group III)
- GXIVsPLA2 (GXIVsPLA2)
- CG3009 (uncharacterized protein)
- sPLA2 (secretory Phospholipase A2)
- CG14507 (uncharacterized protein)
- CG30503 (uncharacterized protein)
